Organism: Xenopus tropicalis
Source: Gene Ontology annotations
Aspect: molecular function
Evidence codes: IBA biological aspect of ancestor

Genes annotated directly: enables, IBA (10):
dlg1, dlg2, dlg4, neto1, neto2, nhsl1, shank1, shank2, shank3, shisa6

GO term: ionotropic glutamate receptor binding
Binding to an ionotropic glutamate receptor. Ionotropic glutamate receptors bind glutamate and exert an effect through the regulation of ion channels.
Identifier: GO:0035255
Parent terms: is a glutamate receptor binding
